Gene list: SPO21
Species: Saccharomyces cerevisiae
Database: YeastEnrichr library PPI Hubs BioGRID 2018
Set type: interaction partners of the named gene

Genes (59):
YET3, BTT1, MPS1, MCK1, NNF1, MPC54, VPS20, STB2, RTT103, END3, NDC80, TOM1, CCM1, IVY1, SCM3, ADY4, NCA2, NAM7, STE20, ADY3, DAD4, BIL1, SAP185, SMC1, ATG1,
SPC42, LGE1, YCK2, YTA6, BUD6, CHL4, PPZ1, KOG1, NKP2, KSP1, VPS53, SPO21, GLC7, SCD5, CTF19, NNF2, BLI1, SPO74, DSC3, CNM67, STV1, LPX2, PRP21, MIF2, NUD1,
NAB2, IML3, YCK1, EAF6, REC107, PDS5, SNX41, GYP5, NOP2
